Organism: Pseudomonas aeruginosa PAO1
Source: Gene Ontology annotations
Aspect: molecular function
Evidence codes: IBA biological aspect of ancestor; IEA electronic annotation

Genes annotated directly (5):
- PA3454 (acyl-CoA thiolase): enables, IBA; IEA
- fadA: enables, IEA; IBA
- PA3589: enables, IBA; IEA
- pcaF (beta-ketoadipyl CoA thiolase): enables, IBA; IEA
- PA2940 (acyl-CoA thiolase): enables, IEA; IBA

Genes annotated directly: enables, IEA (6):
- PA2553 (acyl-CoA thiolase)
- PA3925 (acyl-CoA thiolase)
- PA1736
- PA1016 (thiolase)
- PA4785
- atoB

Further genes annotated to more specific terms (1):
leuA

GO term: acetyl-CoA C-acyltransferase activity
Catalysis of the reaction: acyl-CoA + acetyl-CoA = CoA + 3-oxoacyl-CoA.
Identifier: GO:0003988
Synonyms: 2-keto-acyl thiolase activity; 3-ketoacyl coenzyme A thiolase activity; 3-ketoacyl-CoA thiolase activity; 3-ketothiolase activity; acetoacetyl-CoA beta-ketothiolase activity; acetyl-CoA acyltransferase activity
Parent terms: is a acyltransferase activity, transferring groups other than amino-acyl groups
Child terms with annotated genes: acetyl-CoA C-acetyltransferase activity (7); 3-oxoadipyl-CoA thiolase activity (6)
